Relations of Homo sapiens NIPSNAP1 in curated interaction databases, through Pathway Commons

NIPSNAP1 interacts with AARS2 (BioGRID) [PMID 34079125]; ACAD9 (BioGRID) [PMID 32877691]; ACTB (BioGRID) [PMID 31536960]; AGPS (BioGRID) [PMID 31536960]; AMBRA1 (BioGRID) [PMID 30166453]; AMOT (IntAct/BioGRID) [PMID 24255178]; ANKRD34C (BioGRID) [PMID 31536960]; APOE (BioGRID) [PMID 31536960]; ARHGAP17 (IntAct/BioGRID) [PMID 32203420]; ARHGEF12 (IntAct/BioGRID) [PMID 26496610]; ARIH1 (BioGRID) [PMID 27565346]; ASCC2 (IntAct/BioGRID) [PMID 26496610]; ATP5F1A (BioGRID) [PMID 31536960]; ATP5F1B (BioGRID) [PMID 31536960]; ATP5F1C (BioGRID) [PMID 31536960]; ATP5PB (BioGRID) [PMID 31536960]; ATP5PD (BioGRID) [PMID 31536960]; ATP5PO (BioGRID) [PMID 31536960]; ATXN2 (BioGRID) [PMID 24981860]; AUH (BioGRID) [PMID 31536960, 32877691]; BAP1 (BioGRID) [PMID 35446349]; BCKDHA (BioGRID) [PMID 31536960]; BCL7B (IntAct/BioGRID) [PMID 26496610]; BIRC3 (BioGRID) [PMID 30948266]; C15orf48 (BioGRID) [PMID 27499296].
NIPSNAP1 interacts with C1QBP (BioGRID) [PMID 32877691]; CALR (BioGRID) [PMID 31536960]; CANX (BioGRID) [PMID 31536960]; CBX1 (IntAct/BioGRID) [PMID 26496610]; CCDC90B (BioGRID) [PMID 32877691]; CCT2 (IntAct/BioGRID) [PMID 26496610]; CCT3 (IntAct/BioGRID) [PMID 26496610]; CCT4 (IntAct/BioGRID) [PMID 26496610]; CCT5 (IntAct/BioGRID) [PMID 26496610]; CCT6A (IntAct/BioGRID) [PMID 26496610]; CCT7 (IntAct/BioGRID) [PMID 26496610]; CCT8 (IntAct/BioGRID) [PMID 26496610]; CDH1 (IntAct/BioGRID) [PMID 16212417]; CDK7 (BioGRID) [PMID 36042349]; CFTR (IntAct) [PMID 26618866, 36012204]; CHCHD2 (BioGRID) [PMID 27499296]; CISD3 (BioGRID) [PMID 27499296]; CIT (BioGRID) [PMID 31586073]; CLPP (IntAct/BioGRID) [PMID 26058080, 31056398, 32628020]; COA3 (BioGRID) [PMID 31536960]; COQ9 (BioGRID) [PMID 27499296]; CORO1C (BioGRID) [PMID 31536960]; COX4I1 (BioGRID) [PMID 31536960]; COX5A (BioGRID) [PMID 31536960]; COX6C (BioGRID) [PMID 31536960].
NIPSNAP1 interacts with COX7A2L (BioGRID) [PMID 31536960]; COX7C (BioGRID) [PMID 31536960]; COX8A (BioGRID) [PMID 34079125]; CS (BioGRID) [PMID 32877691]; CTTNBP2NL (IntAct/BioGRID) [PMID 24255178]; CUL3 (BioGRID) [PMID 35563538]; CUL7 (BioGRID) [PMID 24711643]; CXCR2 (IntAct) [PMID 21876773]; CYB5R3 (BioGRID) [PMID 31536960]; CYC1 (BioGRID) [PMID 31536960]; DBI (IntAct/BioGRID) [PMID 21900206]; DDRGK1 (BioGRID) [PMID 32807901]; DDX28 (BioGRID) [PMID 32877691]; DNAJC21 (IntAct/BioGRID) [PMID 26496610]; EEF2 (BioGRID) [PMID 31536960]; EFTUD2 (BioGRID) [PMID 28515276]; EGLN3 (BioGRID) [PMID 26972000]; ENO1 (BioGRID) [PMID 22658674]; ESR2 (BioGRID) [PMID 29509190]; EXD2 (BioGRID) [PMID 32877691]; EZH2 (BioGRID) [PMID 27634302, 36517590]; FASTKD5 (BioGRID) [PMID 32877691]; FAT1 (IntAct/BioGRID) [PMID 26496610]; FIS1 (BioGRID) [PMID 32877691]; FNDC3A (IntAct/BioGRID) [PMID 26496610].
NIPSNAP1 interacts with FOXRED2 (IntAct/BioGRID) [PMID 22119785]; GABARAP (IntAct/BioGRID) [PMID 20562859, 25126726]; GABARAPL1 (IntAct/BioGRID) [PMID 20562859]; GABARAPL2 (IntAct/BioGRID) [PMID 17353931, 20562859]; GANAB (IntAct/BioGRID) [PMID 26496610]; GATD3 (BioGRID) [PMID 32877691]; GFM1 (BioGRID) [PMID 32877691]; GRSF1 (BioGRID) [PMID 29395067]; GTF3C5 (IntAct/BioGRID) [PMID 26496610]; HADHA (BioGRID) [PMID 31536960]; HADHB (BioGRID) [PMID 31536960]; HAUS6 (IntAct/BioGRID) [PMID 26496610]; HINT2 (BioGRID) [PMID 32877691]; HP1BP3 (IntAct/BioGRID) [PMID 26496610]; HPSE (IntAct/BioGRID) [PMID 26496610]; HSCB (IntAct/BioGRID) [PMID 28380382, 33957083]; HSP90B1 (BioGRID) [PMID 31536960]; HSPD1 (IntAct/BioGRID) [PMID 26496610, 29568061]; IFT140 (IntAct/BioGRID) [PMID 27173435]; IL25 (BioGRID) [PMID 33961781]; IMMP2L (IntAct/BioGRID) [PMID 31617661]; INS (BioGRID) [PMID 32457219]; ITFG1 (BioGRID) [PMID 25437307]; IVNS1ABP (IntAct/BioGRID) [PMID 26496610]; KCMF1 (BioGRID) [PMID 25582440].
NIPSNAP1 interacts with KCNJ2 (IntAct) [PMID 32541000]; KNTC1 (IntAct/BioGRID) [PMID 26496610]; LCOR (IntAct/BioGRID) [PMID 26496610]; LONP1 (BioGRID) [PMID 32877691]; LRPPRC (BioGRID) [PMID 31536960, 32877691]; LRRC59 (BioGRID) [PMID 31536960]; LRRK2 (IntAct) [PMID 31046837]; MAP1LC3A (IntAct/BioGRID) [PMID 20562859, 24067654]; MAP1LC3B (IntAct/BioGRID) [PMID 20562859, 34037656]; MAPT (IntAct) [PMID 35063084]; MARCHF5 (BioGRID) [PMID 32877691]; MCUB (BioGRID) [PMID 32877691]; MCUR1 (BioGRID) [PMID 32877691]; MDH2 (BioGRID) [PMID 32877691]; METTL17 (BioGRID) [PMID 32877691]; MFN2 (BioGRID) [PMID 32877691]; MGST3 (BioGRID) [PMID 31536960]; MOV10 (BioGRID) [PMID 22658674]; MRPL11 (BioGRID) [PMID 32877691]; MRPL58 (IntAct/BioGRID) [PMID 20186120, 32877691]; MRPS12 (BioGRID) [PMID 32877691]; MRPS18A (IntAct/BioGRID) [PMID 26496610]; MRPS26 (BioGRID) [PMID 32877691]; MRRF (BioGRID) [PMID 32877691]; MT-CO2 (BioGRID) [PMID 31536960].
NIPSNAP1 interacts with MTCH2 (BioGRID) [PMID 31536960]; MTERF3 (BioGRID) [PMID 32877691]; MTIF2 (BioGRID) [PMID 32877691]; MTIF3 (BioGRID) [PMID 32877691]; MTRES1 (BioGRID) [PMID 32877691]; MTRF1 (BioGRID) [PMID 32877691]; MTRF1L (BioGRID) [PMID 32877691]; MYC (BioGRID) [PMID 29467282]; MYL12A (BioGRID) [PMID 31536960]; MYO10 (BioGRID) [PMID 36861887]; NBR1 (BioGRID) [PMID 33226137, 33545068]; NDUFA4 (BioGRID) [PMID 27499296, 31536960]; NDUFA9 (BioGRID) [PMID 31536960]; NDUFB10 (BioGRID) [PMID 31536960]; NDUFB9 (BioGRID) [PMID 31536960]; NDUFS1 (BioGRID) [PMID 31536960]; NDUFS3 (BioGRID) [PMID 27499296, 31536960]; NDUFS8 (BioGRID) [PMID 31536960]; NDUFV1 (BioGRID) [PMID 31536960]; NGRN (BioGRID) [PMID 32877691]; NIPSNAP2 (IntAct/BioGRID) [PMID 20562859, 26496610, 31536960]; NPM1 (BioGRID) [PMID 23402259]; NRP1 (BioGRID) [PMID 34709727]; NSMCE2 (IntAct/BioGRID) [PMID 26496610]; NTRK1 (BioGRID) [PMID 25921289].
NIPSNAP1 interacts with NUP35 (BioGRID) [PMID 32344865]; NUP43 (BioGRID) [PMID 32344865]; NXF1 (BioGRID) [PMID 22658674]; OBSL1 (BioGRID) [PMID 24711643]; OCIAD1 (BioGRID) [PMID 32877691]; OGDH (BioGRID) [PMID 31536960]; PDHA1 (BioGRID) [PMID 31536960, 34079125]; PDHB (BioGRID) [PMID 31536960]; PHB1 (BioGRID) [PMID 31536960]; PHB2 (BioGRID) [PMID 31536960]; PLEC (IntAct/BioGRID) [PMID 26496610]; PLEKHA4 (BioGRID) [PMID 31091453]; PMPCA (BioGRID) [PMID 32877691]; PMPCB (BioGRID) [PMID 32877691]; POP1 (IntAct/BioGRID) [PMID 26496610]; PRKAA2 (IntAct/BioGRID) [PMID 26496610]; PRKCI (IntAct/BioGRID) [PMID 14676191, 31980649]; PRKCZ (IntAct/BioGRID) [PMID 29491746, 31980649]; PRKN (BioGRID) [PMID 24244333, 35256949]; PTPMT1 (BioGRID) [PMID 27499296]; RAB5IF (BioGRID) [PMID 31536960]; RARA (BioGRID) [PMID 23402259]; RCN2 (BioGRID) [PMID 31536960]; RGS2 (IntAct/BioGRID) [PMID 16169070, 21900206]; RHOH (BioGRID) [PMID 31871319].
NIPSNAP1 interacts with RHOJ (BioGRID) [PMID 31871319]; RPUSD4 (BioGRID) [PMID 32877691]; SAMM50 (BioGRID) [PMID 34037656]; SCCPDH (BioGRID) [PMID 31536960]; SEC61B (BioGRID) [PMID 31536960]; SHMT2 (BioGRID) [PMID 22658674]; SLC16A11 (IntAct) [PMID 28666119]; SLC25A24 (BioGRID) [PMID 31536960]; SLC25A46 (BioGRID) [PMID 32877691]; SPRTN (BioGRID) [PMID 33567341]; SQSTM1 (IntAct/BioGRID) [PMID 20562859, 30581152, 34037656, 35271311]; SSBP1 (BioGRID) [PMID 32877691]; SURF1 (BioGRID) [PMID 32877691]; TACO1 (BioGRID) [PMID 32877691]; TAGLN (IntAct) [PMID 32774160]; TBC1D17 (IntAct) [PMID 16169070]; TBRG4 (BioGRID) [PMID 32877691]; TCF20 (IntAct/BioGRID) [PMID 26496610]; TCP1 (IntAct/BioGRID) [PMID 26496610]; TCTN3 (IntAct/BioGRID) [PMID 26638075]; TEFM (BioGRID) [PMID 32877691]; TFAM (BioGRID) [PMID 31536960, 32877691]; TMEM70 (BioGRID) [PMID 32877691]; TNIP2 (BioGRID) [PMID 27609421]; TNRC18 (IntAct/BioGRID) [PMID 26496610].
NIPSNAP1 interacts with TOMM22 (BioGRID) [PMID 31536960]; TOMM40 (BioGRID) [PMID 31536960]; TOMM5 (BioGRID) [PMID 31536960]; TOP3B (BioGRID) [PMID 34709727]; TRAP1 (BioGRID) [PMID 34079125]; TRIM67 (BioGRID) [PMID 36215168]; TRUB2 (BioGRID) [PMID 32877691]; TSFM (BioGRID) [PMID 32877691]; TUFM (BioGRID) [PMID 32877691]; UBE2A (BioGRID) [PMID 25582440]; UBE2B (BioGRID) [PMID 25582440]; UQCRC1 (BioGRID) [PMID 31536960]; UQCRC2 (BioGRID) [PMID 31536960]; UQCRQ (BioGRID) [PMID 31536960]; VCP (BioGRID) [PMID 23443559]; VDAC1 (BioGRID) [PMID 31536960]; VDAC2 (BioGRID) [PMID 31536960]; VDAC3 (BioGRID) [PMID 31536960]; VIRMA (BioGRID) [PMID 29507755]; VWA8 (BioGRID) [PMID 32877691]; WDR19 (IntAct/BioGRID) [PMID 27173435]; WDR5 (BioGRID) [PMID 33022573]; XPO1 (BioGRID) [PMID 26673895]; ZC3H18 (BioGRID) [PMID 29298432]; ZNF281 (IntAct/BioGRID) [PMID 26496610].
NIPSNAP1 interacts with ZRANB1 (BioGRID) [PMID 35944360].